Set: Intestinal Volvulus
Species: Homo sapiens
Database: Harmonizome dataset DisGeNET Gene-Disease Associations
Link: https://www.disgenet.org/browser/0/1/0/C0042961
Set type: disease
Association: gene-disease associations curated from genetic association studies
Measurement: genetic association by data aggregation from genome-wide association and other genetic association studies

Genes (41):
- ABCA4 (ATP binding cassette subfamily A member 4)
- ABCB1 (ATP binding cassette subfamily B member 1)
- ABCG2 (ATP binding cassette subfamily G member 2 (JR blood group))
- ASXL1 (ASXL transcriptional regulator 1)
- ATRX (ATRX chromatin remodeler)
- BACE1 (beta-secretase 1)
- CCL11 (C-C motif chemokine ligand 11)
- CHMP2B (charged multivesicular body protein 2B)
- CHRM3 (cholinergic receptor muscarinic 3)
- COQ2 (coenzyme Q2, polyprenyltransferase)
- CTSD (cathepsin D)
- DIS3L2 (DIS3 like 3'-5' exoribonuclease 2)
- DMRT1 (doublesex and mab-3 related transcription factor 1)
- ENO1 (enolase 1)
- FOXF1 (forkhead box F1)
- GCLC (glutamate-cysteine ligase catalytic subunit)
- GCLM (glutamate-cysteine ligase modifier subunit)
- GPT2 (glutamic--pyruvic transaminase 2)
- GSTK1 (glutathione S-transferase kappa 1)
- HDAC8 (histone deacetylase 8)
- HK1 (hexokinase 1)
- HPGDS (hematopoietic prostaglandin D synthase)
- HSPD1 (heat shock protein family D (Hsp60) member 1)
- KMT2A (lysine methyltransferase 2A)
- LMOD2 (leiomodin 2)
- NIPBL (NIPBL cohesin loading factor)
- PACS1 (phosphofurin acidic cluster sorting protein 1)
- PIGQ (phosphatidylinositol glycan anchor biosynthesis class Q)
- PLG (plasminogen)
- RAD21 (RAD21 cohesin complex component)
- RALA (RAS like proto-oncogene A)
- RNASE13 (ribonuclease A family member 13 (inactive))
- SETD5 (SET domain containing 5)
- SLA (Src like adaptor)
- SLC11A2 (solute carrier family 11 member 2)
- SLCO6A1 (solute carrier organic anion transporter family member 6A1)
- SMC1A (structural maintenance of chromosomes 1A)
- SMC3 (structural maintenance of chromosomes 3)
- SOD1 (superoxide dismutase 1)
- TEK (TEK receptor tyrosine kinase)
- TLR2 (toll like receptor 2)
